# gamma-aminobutyric acid:sodium:chloride symporter activity

Organism: Gallus gallus
Source: Gene Ontology annotations
Aspect: molecular function
Evidence codes: IBA biological aspect of ancestor; IEA electronic annotation

Enables the transfer of a solute or solutes from one side of a membrane to the other according to the reaction: gamma-aminobutyric acid(out) + Na+(out) + Cl-(out) = gamma-aminobutyric acid(in) + Na+(in) + Cl(in).

Genes annotated directly (6):
- SLC6A6 (solute carrier family 6 member 6): enables, IBA; IEA
- SLC6A13 (solute carrier family 6 member 13): enables, IEA; IBA
- SLC6A1 (solute carrier family 6 member 1): enables, IEA; IBA
- SLC6A12 (solute carrier family 6 member 12): enables, IBA; IEA
- SLC6A8 (solute carrier family 6 member 8): enables, IBA
- SLC6A11 (solute carrier family 6 member 11): enables, IBA; IEA

Identifier: GO:0005332
Synonyms: 4-aminobutanoate:sodium symporter activity; 4-aminobutyrate:sodium symporter activity; betaine/GABA:sodium symporter activity; GABA:sodium symporter activity; gamma-aminobutyric acid:sodium symporter activity
Parent terms: is a amino acid:sodium symporter activity; is a organic acid:sodium symporter activity; is a gamma-aminobutyric acid transmembrane transporter activity; is a secondary active monocarboxylate transmembrane transporter activity; is a sodium:chloride symporter activity
